Gene set: Adenosine monophosphate
Organism: Homo sapiens
Source: Harmonizome dataset DrugBank Drug Targets
Set type: drug
Association: protein-drug associations by manual literature curation
Measurement: association by literature curation
Link: http://www.drugbank.ca/drugs/DB00131

Genes (17):
- PIM1 (Pim-1 proto-oncogene, serine/threonine kinase)
- PRKAB1 (protein kinase AMP-activated non-catalytic subunit beta 1)
- ACSS1 (acyl-CoA synthetase short chain family member 1)
- ADCY1 (adenylate cyclase 1)
- HINT1 (histidine triad nucleotide binding protein 1)
- PRKAA1 (protein kinase AMP-activated catalytic subunit alpha 1)
- PYGL (glycogen phosphorylase L)
- PDE4B (phosphodiesterase 4B)
- CREB1 (cAMP responsive element binding protein 1)
- ADK (adenosine kinase)
- ACSL1 (acyl-CoA synthetase long chain family member 1)
- ACSS2 (acyl-CoA synthetase short chain family member 2)
- PRKAB2 (protein kinase AMP-activated non-catalytic subunit beta 2)
- PDE4D (phosphodiesterase 4D)
- FBP1 (fructose-bisphosphatase 1)
- APRT (adenine phosphoribosyltransferase)
- AMPD1 (adenosine monophosphate deaminase 1)
